Organism: Homo sapiens
Source: Harmonizome dataset COMPARTMENTS Text-mining Protein Localization Evidence Scores
Set type: cellular component
Association: protein-cellular component associations from automated text-mining of biomedical literature
Measurement: association by text-mining

Genes (898):
EMP2, VIM, ADSS2, HPRT1, IMPDH1, NT5E, PNP, TOMM40, TIMM23, SOD2, CS, IMPDH2, NDUFA1, ADK, APRT, UQCRFS1, DECR1, GMPR2, ATIC, AMPD3, PPAT, ADA, NT5C2, CAT, SDHC,
SDHD, AFG3L2, AMPD1, GMPS, TOMM20, IMPA1, ADSL, SUMF2, GPX1, TIMM50, SDHB, SAMM50, GPX4, GPX5, SURF1, PYGM, SDHA, SPPL2C, DHODH, PYGB, PYGL, COQ2, TOMM7, ITPA, IMMT,
UQCRB, SLC7A11, TIMM22, ACO2, TIMM44, BRAP, HK1, AMPD2, TKFC, DHFR, DNAJC19, TFAM, NDUFA5, PAM16, IPO7, NDUFA13, PDSS2, MTCH2, SIM1, BAX, FXN, IPO13, TOMM5, INS, BCS1L,
SPG7, CASP3, GMPR, DNAH8, TIMM17A, HIF1A, ROMO1, SDHAF1, PHB1, HCCS, GART, IDH2, IMMP1L, SCO2, IDH1, CHCHD3, TOB1, GAPDH, UCP2, UQCRQ, UQCRC2, NECTIN1, PARL, CERT1, XDH,
GDA, ETFDH, TTC19, NDUFS4, NDUFS7, UQCR10, OPA1, MDH2, MDH1, OMA1, GPD2, DDX21, NDUFA9, ATP5PO, RNF123, COX4I1, MGAM, NDUFB6, COQ9, PPARG, NDUFS3, TYMS, NDUFS2, MXD3, PPIF,
VCL, COX5B, BOLA3, AIFM1, NDUFS8, PRDX5, OSBP, PHB2, COX10, UQCRC1, CD4, PFKM, TIMM10, LCP2, PLEKHF1, HSPA4, COX6C, NT5C1A, APOOL, AHCY, TNF, NDUFA8, PGM2L1, NDUFV2, LYRM7,
IGF2BP2, NOS3, CRYZ, NDUFS1, NDUFS6, TMEM132D, CD248, AARS2, GSR, NDUFV1, COX5A, XPNPEP1, HSPD1, AK1, COX17, DCAF12, COX20, NQO1, HSD3B1, ITK, YARS2, LCK, AKT1, NOX4, FGF21,
ALB, COX11, POLG, FN1, SUOX, NRF1, CDR2, PRPS2, COX15, NME4, MTX1, RMND1, APOO, MAOB, TP53, POMC, CIDEC, CDH1, BCL2L1, PRPS1, DGUOK, SRC, MFN2, RARS2, CDSN,
COQ7, UCP1, DCK, TENT4A, CBS, SLC25A22, NFU1, KNG1, PGLS, PUS1, COX7A1, PKLR, PKM, COX6B2, CASP9, TEC, MPV17, TIMM9, CYC1, HMOX1, G6PD, TRBJ2-5, ALPG, ALPL, ALPP,
COX4I2, MTX2, ANKS3, USP16, JUN, GRM4, COA6, ATP4B, FASTKD3, SLC29A2, FASTKD1, PISD, FES, PMPCA, PURG, TIMM13, MB, IGF2, FSHR, COX8C, KLHL27, MICOS10, PIP5KL1, SCO1, NDUFAF5,
COQ3, TMEM70, RBKS, TXN, VDAC1, RTN4IP1, COA5, ISCU, GSTA1, TSPO, SIRT1, CDS1, AFDN, TRMT61B, YARS1, TRMU, TEAD2, GJA1, DNAJC15, CHCHD4, UQCR11, MRPS22, INSR, CHCHD10, RBM41,
TAFAZZIN, HSP90AA1, CTPS1, COQ4, PAPSS1, SDHAF2, CYP2E1, HLA-DRB1, GSTA4, UCP3, OGDH, PIP5K1B, CHCHD6, ICAM1, TK2, COX16, CASP8, IL6, CDH2, PIP5K1A, HADH, ADCK2, NCAM1, PARP1, NT5C3A,
FASTKD2, COQ8B, MRPL47, MBP, COQ6, NPR1, MIXL1, LHCGR, BCL2L11, GSTA3, F2, COX6A1, GSTA2, PPARGC1A, OSBPL3, DNAJC11, NADK2, YME1L1, TEX2, MYO9B, COA3, ATP4A, HK2, NDUFAF1, TBC1D10C,
NDUFB1, RHO, SLC25A3, HLA-A, ANKS6, KSR1, CALM2, CALM3, TPMT, CALM1, DBI, DNASE1, RAC3, LYZ, DUOX2, COXFA4, RAC1, PGK1, GUCY2C, ACHE, STAR, SLC29A1, SORD, GNRH1, GOT1,
ATP12A, AAAS, GTF2B, GOT2, CADM3, MPO, OSBPL1A, TAS1R1, FTH1, SIRT3, SMUG1, NME3, IGLL5, HTT, NLRP2, HSD3B2, PFAS, COX19, MAP4K1, BCHE, GDF5, NDUFS5, MMD, PLA2G1B, STOML2,
SERINC2, SUCLG1, SERINC1, OLFML3, LRRK2, CDC42, EDDM3B, MTOR, ESR1, GZMH, POLR2C, PPIG, GRK6, AIFM2, GFER, NDUFAF3, PCDH19, CPT2, CKM, HLA-DRB4, ACBD3, DNTT, ENDOG, SLC7A14, GNAT3,
VPS39, TYMP, HM13, NOS2, FTL, APP, HIBCH, LDHA, TGM2, CRLF1, ATP5PB, BLVRA, FOS, PITPNM1, PDZD8, HLA-C, PITPNC1, PGRMC1, MIR210, SLC2A1, TNFRSF1A, GK, IGF2BP1, UMPS, ACP3,
TRMT61A, PPM1L, SH2D5, ADO, DHX9, GLS2, TPI1, SLC25A20, PRKN, ERVW-1, TMEM127, PRAMEF12, UPP1, L2HGDH, ADORA1, TRAT1, ATAD3A, ATPAF2, UPRT, BCL2, MAP4K2, DENND1C, MRPL40, CD247, SLC25A1,
PMM1, GBF1, PIP5K1C, EDN1, ACER3, NIT2, ACSL1, NOX1, DUOX1, FH, MRPS16, FBXL15, NDUFAF4, NDUFAF6, RHBDL1, NDUFAF2, CD74, ESYT2, STOM, ABCB6, BPIFA1, SELENOS, LAP3, RHOT1, HTRA2,
SLURP1, HMBS, CDK19, TNS1, BPI, PLTP, THBD, CDK11A, CHURC1, PDYN, SLC5A3, SLC22A4, TIMM8A, ZDHHC8, CETP, MT-ATP8, VDAC2, TMEM11, HSPA9, SNPH, ATP5F1E, AOX1, SPHK2, TIMM17B, CCL19,
PPP1R9A, ZBTB16, KCNA5, SEPTIN9, TOMM22, ATP5IF1, SLC27A1, ESR2, ATP6V1D, SRRM2, OTC, ASMT, PSG3, HCRT, BIK, ATG4D, EIF4G2, SPHK1, INPPL1, ONECUT3, PLIN5, HTR2A, RASSF1, IFNB1, PCLAF,
VEGFA, KIR2DS4, LCMT2, CRLS1, NKX2-5, GDAP1, CEBPZ, YJU2B, PGS1, HESX1, MFN1, CARTPT, EPHA2, MCCC1, MIPEP, THEM4, PYM1, TOP1MT, NR3C2, NOC2L, BDH2, TRH, GLRX, PAEP, MTERF1,
JDP2, AIRE, CYP27A1, MBTPS1, RCC1, PARK7, TJP1, ATG4C, DDX52, KCNIP3, MTSS1, FCF1, FIS1, CKMT1B, LETM1, VAV1, PROS1, PLVAP, JUP, OSBPL2, PITPNM2, PCDH17, KLHL20, CPLX1, ELAVL3,
UCHL3, KLRK1, RNF112, TRAC, CORT, HYLS1, CTTN, PIGK, NMT1, CMC1, PAICS, IQGAP1, SEMA4B, GUCA1A, CLNK, PNPLA2, CADM4, CRAT, LAT, PLEK, NUDT16, AOC2, TICAM2, TMSB4X, ANO7,
ITGA3, GNAL, LDHAL6B, CLCF1, RAB35, FSD1, RAPH1, TAS1R3, OCLN, PRPS1L1, GZMB, INSM1, IPO11, OSBPL10, IPPK, RAB13, EI24, NUP88, POLR1D, CD2AP, GTF3A, JAML, PTK2B, PHF20, MESD,
CD300LF, FBXL4, NECTIN2, ERI1, LHFPL5, NUDT10, NDUFB7, PRRC2A, SOCS7, APLP1, CNTN2, ANXA2, RASA1, NDUFA6, CLK1, RGMA, PTBP3, SUCLA2, VGF, ELANE, VIPR1, LIMS2, CD151, IMPACT, SLC75A1,
ZFTRAF1, NANS, DSP, EPGN, LIMS3, MON1A, PRF1, GATB, FDXR, DHX40, PLCH2, HEPACAM, OSBP2, ECSIT, PTH2R, ZNF569, ZNF629, ZNF501, ZNF763, CP, PLIN1, ZNF44, REV1, ATAD3C, BBS9,
COX7B, CKMT1A, WDR11, BCL6B, BDH1, MSMB, PDHA1, DNM1L, SMC5, VARS1, XIRP1, EPHA1, LOXL1, APLP2, SRY, KCNAB2, CYP17A1, REV3L, LIPE, DDT, STPG1, CHKB, CTU1, HSPA14, ABCB5,
MTRFR, SESN3, PXN, PLIN2, ZNF436, CYBA, SEBOX, COX7A2, TNC, RETREG1, XPO4, CRTC3, OSBPL8, EIF2A, SLC25A11, GLDC, SELL, POLR2G, NPM1, PTCD1, MAP2K3, FGFRL1, TPO, RPL18, NFATC2IP,
CDA, INPP1, CHRM2, CELF2, MTO1, CHRND, SPATA21, CGA, ADRA2A, DAPP1, CYBB, PRSS50, PINK1, PALM, TNS3, ILK, SAMHD1, FYN, PFKFB3, UCN, EPCAM, ERAL1, CGN, HLA-E, PER2,
GSX2, ADCY2, PRICKLE2, XIRP2, INPP5J, CHRM3, IPO8, IL31, SMARCAD1, GRHPR, CUX2, LDHAL6A, NUDT5, CRP, MMACHC, HLA-B, GLS, ATP5MC2, TRIT1, ATP5MC1, PPARGC1B, LCN1, HRH2, CKMT2, STX4,
WHAMM, PRNP, NGB, SLC37A1, VASP, TNFRSF14, HMOX2, LILRB1, IGHV4-39, ALDH4A1, TNFAIP2, UGP2, GJC3, CMPK1, NPTX2, CALD1, H2AC20, H2AC19, H2AC18, TRPA1, BDNF, HAP1, PGK2, FBXO11, CKB,
CXADR, AK7, PRODH, DOCK11, LDHC, ULBP2, HCG4P11, HLA-F, ZHX2, MARCO, RPL35, PLAU, TNPO2, CYGB, FBXO44, TARS2, MADD, CD2, RAPSN, TXNRD2, LINS1, ASS1, CCR5, ICAM4, MFRP,
GSN, JMY, PRELID1, PZP, P2RX2, MID2, IRX2-DT, CELSR3, CHDH, ATG10, TXNRD1, ARHGEF28, NDUFA11, COX6A2, CLDN5, LILRP1, NTM, COTL1, VAMP1, MMP10, ENTPD2, EPHX2, GSTM2, NUAK1, GATA4,
MPP3, CD200R1, AVP, SKA1, KLHL2, ENTPD5, DCTD, KLRC2, KRAS, STAU2, IGHV3-9, GALT, TFB2M, PTPRM, UCN2, CA6, AOC3, PRKAA1, LIPT1, IGHV5-51, FOXRED1, PGC, MAPK8, DDX46, SND1,
PIDD1, PHACTR1, RDH11, SLC6A7, PRICKLE1, BTF3, GLUL, STAT3, PTGS2, NCKAP1, USP15, GCLC, CD63, RERE, FSTL1, NME2, ARHGAP6, UBC, CREB1, SIGLEC8, SLC16A8, FNDC3A, NXN

Set: mitochondrial membrane part
Any constituent part of a mitochondrial membrane, either of the lipid bilayers that surround the mitochondrion and form the mitochondrial envelope. (Gene Ontology, GO_0044455)
